Organism: Homo sapiens
Source: ChEA3 tissue library, innate immunity
Content: genes co-expressed with the factor in samples of this tissue

Co-expressed genes (300):
TMEM259, DUS1L, LRFN4, ZNF787, CAPN15, SPI1, PLCB3, SLC10A3, PWWP2B, INO80E, ZNF865, EFHD2, ANAPC2, FERMT3, ABHD17A, PPP1R12C, EML3, NACC1, CTDNEP1, TMEM250, NELFB, RNPEPL1, ARHGDIA, HDAC10, ZNF668,
KIAA2013, HSF1, SCAMP4, MBD3, ESRRA, MOGS, USF2, DCAF15, SH2B1, CSNK1G2, MAP1S, EME2, PPP6R1, SH3BP1, RING1, RALY, TPRG1L, ICOSLG, SLC66A2, RFNG, TEPSIN, RAB1B, SSBP4, RABL6, C8orf58,
ADAT3, TFEB, SH3GL1, PPP1R37, RNF126, VEGFB, ZNF768, CHPF2, ZNF628, ARHGAP4, UBE2M, SH3TC1, RBM38, PPAN, ADCK2, SLC66A1, GNB2, CAPNS1, GGA1, PHETA1, TAF6L, URM1, FAM20C, DPP7, SPNS1,
PDXK, ZNF598, CLCN7, MAP3K11, ATOSB, TP53I13, BRI3, PABPN1, SCAF1, DDX54, BTBD6, UAP1L1, ATP6V0C, PPP1R35, BAX, SLC2A4RG, PIP4P1, PGAP6, TMUB1, CMTM3, VAC14, SLC52A2, GRK2, CTDSP1, PHF23,
RELT, IRAK1, FAM78A, TRAPPC14, VPS18, TATDN2, DNM2, GMIP, PMPCA, STK11IP, TSC22D4, MAP7D1, NADSYN1, TUBGCP2, KCNAB2, C8orf82, WDR81, GNA15, ZNF703, MAP2K7, IRF2BP1, ABHD16B, SEPTIN9, PGP, AUP1,
TESK1, PUS1, TOLLIP, SLC4A2, ITPK1, RPUSD1, RARA, FMNL1, FBXL6, SUMO3, SREBF1, GLI4, NRROS, CENPB, SGTA, SH3BP2, CFAP410, DGAT1, SHB, EXOC3, TPT1, ZBTB45, HMGXB3, SLC39A13, CD151,
ZDHHC8, HPCAL1, MIER2, RCC2, LMF2, FIZ1, SLC8B1, INF2, GPX1, CISD3, UBTD1, FBXW5, DEXI, E2F4, CLN6, CORO7, ARPC4, SLC2A8, PLEKHM1, CLN8, TNFRSF12A, AGAP3, PPP4C, SART1, AMDHD2,
HOMER3, DGKZ, RRP1, KREMEN2, STX1A, B3GAT3, CFL1, SLC27A4, MCRIP2, MAN2B1, PCNX3, ZXDC, PLEKHO2, MED22, SMG5, LYL1, MAFK, ARL8A, BAHD1, TWF2, TPRN, INTS1, CCNQ, CACTIN, UBA52,
MXD4, CPTP, TMEM129, ZNF646, RIN3, CAPN10, TIGD5, USP36, NR1H2, TOR4A, RNF166, ZYX, PRR22, TPBGL, SHARPIN, RP11-2C24.9, IER5L, MRPL4, SORBS3, CCDC78, BOP1, CLUH, FBRS, BRPF1, SNAPC2,
CTBP1, SACK1G, TPD52L2, HPS1, PPP1R14B, PIP5K1C, TRAPPC12, PFN1, NCLN, ARRB2, WAS, DHX34, PHRF1, GRK6, RHOT2, JMJD8, DAZAP1, CTU1, ADRM1, P2RY11, ATAD3B, GAS2L1, HM13, SNX8, EIF3G,
FNDC10, PARVB, NPRL3, PYCR2, IPO13, EMC10, UBALD1, REXO1, RASA4, ARRDC2, CXXC5, MEPCE, SLC16A3, TGFB1, RGS10, NAB2, APOBR, PHC2, PRCC, SIRT6, MMP24OS, ASPSCR1, E4F1, RBM42, ZNF580,
ENG, TOMM40, TLE5, MRPS2, WBP2, CARD19, FKBP8, NAA60, PPRC1, ANXA11, PACSIN2, TMEM203, MICAL1, PNPLA2, STXBP2, RASA4B, SYMPK, SRF, PSD4, SIPA1, PIEZO1, CDC37, FITM1, SLX9, CYBA

Transcription factor: KLF16 (KLF transcription factor 16)
